# dol-p-man:man(6)glcnac(2)-pp-dol alpha-1,2-mannosyltransferase activity

Organism: Homo sapiens
Source: Harmonizome dataset GO Molecular Function Annotations 2015
Set type: molecular function

Catalysis of the reaction: alpha-D-man-(1->2)-alpha-D-Man-(1->2)-alpha-D-Man-(1->3)-(alpha-D-Man-(1->3)-alpha-D-Man-(1->6))-beta-D-Man-(1->4)-beta-D-GlcNAc-(1->4)-D-GlcNAc-diphosphodolichol + dolichyl D-mannosyl phosphate = H(+) + alpha-D-Man-(1->2)-alpha-D-Man-(1->2)-alpha-D-Man-(1->3)-(alpha-D-Man-(1->2)-alpha-D-Man-(1->3)-alpha-D-Man-(1->6))-beta-D-Man-(1->4)-beta-D-GlcNAc-(1->4)-D-GlcNAc-diphosphodolichol + dolichyl phosphate. (Gene Ontology, GO_0052926)

Genes (1):
ALG9

Link: http://amigo.geneontology.org/amigo/term/GO:0052926
